Connective tissue disorder due to lysyl hydroxylase-3 deficiency
Homo sapiens, Orphanet rare diseases and associated genes

Connective tissue disorder due to lysyl hydroxylase-3 deficiency is a rare, genetic disease, caused by lack of lysyl hydrohylase 3 (LH3) activity, characterized by multiple tissue and organ involvement, including skeletal abnormalities (club foot, progressive scoliosis, osteopenia, pathologic fractures), ocular involvement (flat retinae, myopia, cataracts) and hair, nail and skin anomalies (coarse, abnormally distributed hair, skin blistering, reduced palmar creases, hypoplastic nails). Patients also present intrauterine growth retardation, facial dysmorphism (flat facial profile, low-set ears, shallow orbits, short and upturned nose, downturned corners of mouth) and joint flexion contractures. Growth and developmental delay, bilateral sensorineural deafness, friable diaphragm and later-onset spontaneous vascular ruptures are additional reported features.

Identifier: ORPHA:300284
Parent terms: is a Rare developmental defect with connective tissue involvement; is a Rare syndromic genetic deafness; is a Rare hereditary connective tissue disease; is a Rare systemic disease

Associated genes (1):
- PLOD3 (procollagen-lysine,2-oxoglutarate 5-dioxygenase 3): disease-causing germline mutation(s), PMID:18834968
